Disease: microcephaly and chorioretinopathy 3
Species: Rattus norvegicus
Database: Rat Genome Database disease ontology annotations
Description: A syndrome that is characterized by congenital microcephaly and chorioretinal dysplasia associated with poor vision and nystagmus and has material basis in compound heterozygous mutation in the TUBGCP4 gene.
Identifier: DOID:0080107
Synonyms: AUTOSOMAL RECESSIVE CHORIORETINOPATHY-MICROCEPHALY SYNDROME; MCCRP3; Microcephaly and Chorioretinopathy, Autosomal Recessive, 3; TUBGCP4-RELATED CONDITION; TUBGCP4-RELATED DISORDERS
Parent terms: is a autosomal recessive disease; is a Microcephaly and Chorioretinopathy
Evidence codes: ISO sequence orthology

Genes annotated directly (1):
- Tubgcp4 (tubulin gamma complex component 4): ISO from OMIM; ISO from ClinVar PMID:16199547
